Organism: Homo sapiens
Source: Harmonizome dataset CCLE Cell Line Gene CNV Profiles
Set type: cell line
Association: gene-cell line associations by copy number variation of gene across cell lines
Measurement: copy number variation by microarray

High copy number (416):
HUS1B, RTL4, ST18, EXOC2, NTM, ESCO1, IRF4, SLC66A2, HSBP1L1, TXNL4A, SS18, KCNG2, MIR320C1, PSMA8, LOC729950, SNRPD1, GREB1L, RBFA, CTDP1, ABHD3, TAF4B, MIR133A1, MIR1-2, CBLN2, SALL3,
LINC00908, LINC01630, LOC100131655, HRH4, PARD6G-AS1, DUSP22, NFATC1, PARD6G, ATP9B, DCC, TMX3, PCAT18, ZNF516, ADNP2, LOC339298, ZNF521, CD226, IMPACT, GALR1, DSEL, RTTN, LOC100505776, KCTD1, PTGR3, TSHZ1,
ZNF236, MIB1, SOCS6, LINC00305, C18orf63, FBXO15, TIMM21, SERPINB8, MIR320C2, HMSD, SERPINB10, LOC400655, CABYR, LOC100505817, SERPINB2, AQP4-AS1, SMIM21, MIR5011, MBP, DOK6, CNDP1, ZNF407-AS1, CNDP2, LOC400654, ZNF407,
CYB5A, MIR548AV, LOC284294, CDH19, AQP4, OSBPL1A, DIPK1C, CHST9, CCDC102B, NETO1, TINCR, MIR4741, FECH, ONECUT2, NARS1, ST8SIA3, BOD1L2, LINC-ROR, SAFB2, SH2D3A, GPR108, TRIP10, LCE1D, MIR3591, MIR122,
FZR1, CACTIN-AS1, DOHH, TBXA2R, CACTIN, GIPC3, LOC100505549, MFSD12, TEKTIP1, HMG20B, SNORA37, PIP5K1C, MBD2, POLI, STARD6, C18orf54, TJP3, CDH20, TXNL1, CABLES1, PMAIP1, SERPINB7, TUBB4A, TNFSF9, SAFB,
CD70, MC4R, MIR4529, TNFSF14, C3, GTF2F1, ACER1, ALKBH7, PSPN, CLPP, CTAGE1, ZFR2, MRPL54, APBA3, MATK, RAX2, SMIM24, SLC25A41, TMCO1, KHSRP, MIR3940, RBBP8, LOC100505474, HSD17B7, CCDC190,
SERPINB5, PHLPP1, SERPINB12, SERPINB13, SERPINB4, ZCCHC2, VPS4B, NOL4, KDSR, CCDC68, TCF4, RAB27B, GNA15, S1PR4, GNA11, LCE1E, ALPK2, DYNAP, ZNF532, REXO2, NRTN, OR8B4, MICOS13, GATA6, HSD11B1L,
RPL36, DAPK3, MIR637, SNORD37, EEF2, SERPINB11, NMRK2, ATCAY, TLE6, NXPE4, NXPE1, TLE5, DIRAS1, SGTA, ZNF556, ZNF554, ZNF555, THOP1, SLC39A3, TLE2, ZNF77, ZNF57, TNFRSF11A, MGST3, CCBE1,
LOC440700, ALDH9A1, SLC25A23, LMAN1, CPLX4, RAX, LOC100128568, RGS4, OACYLP, LOC100505795, RELCH, NDUFA11, CAPS, VMAC, RANBP3, DUS3L, PRR22, NCLN, OR8D4, OR6X1, OR4D5, OR6T1, GAREM1, DDR2, TMEM225,
OR6M1, OR10S1, MALT1, OR8B2, OR8B3, MIR100, MIRLET7A2, RBM7, OR8B8, WDR7, CDH2, RNF152, OR8D2, GRP, SEC11C, NXPE2, LONP1, ZBTB7A, SLC35D4, PIAS4, OR10G7, OR10G9, OR10G8, OR10G4, RIOK3,
LOC643542, ACSBG2, NFIC, MIR3975, RXRG, OR8G5, OR8G1, LMX1A, MEP1B, OR8D1, MIR4697, IGSF9B, FUT6, LRRC52, CRB3, USP2-AS1, RFX2, NUF2, CELF5, VAV1, WBP11P1, INO80C, FUT3, FUT5, ASXL3,
TBCEL, PIGN, MIR302F, BLID, LOC100128573, PEX11G, RNF26, MFRP, C1QTNF5, SAXO5, USP2, MCAM, VWA5A, THY1, MLLT1, PYHIN1, GALNT1, CDH7, CD209, CLEC4M, RNF138, PANX3, FYRD1, MIR4493, LOC400794,
HSPA8, LOC341056, BSX, CLMP, UCK2, CLEC4G, OR6K6, OR6N1, BCL2, MIR100HG, MIR125B1, ZNF397, LINC02210, ZSCAN30, ZNF271P, ZNF24, ZNF396, MAP2K2, OR6K2, NECTIN1, OR6N2, OR6K3, OR10Z1, DTNA, MNDA,
SPTA1, CLEC4GP1, GRAMD1B, RMC1, HELB, IRAK3, APOA5, SIK3-IT1, CATSPERD, ZNF358, SPA17, SIAE, TTC39C, MCOLN1, OR10J3, FCER2, AIM2, FCER1A, PCP2, PET100, IFI16, ACKR1, CADM3, CADM3-AS1, OR10J1,
XAB2, CRP, APCS, CAMSAP3, ANKRD29, NPC1, RNF125, BACE1, BACE1-AS, ARF2P, SPATA19, HTR3A, B3GAT1, B3GAT1-DT, CEP164, CREB3L3, SIRT6, SCN3B, TMPRSS5, CLDN25, ZFC3H1, THAP2, DENND1C, ZW10, FAABTP,
LAMA3, OR8B12, UAP1, LINC02389, JHY, ACAD8, THYN1, LOC100128239, JAM3, LOC644172, NCAPD3, RNF214, PCSK7, TAGLN, LOC100652768, SIDT2, NNMT, C11orf71, FLJ22184, LYPLA2P2, PTPRS, OR6Y1, OR10X1, OR6P1, MAPRE2,
ZNRF4, EVI5L, SF3A2, PLEKHJ1, MIR1227, AMH, MIR4321, ARHGEF18, OAZ1, PEAK3, JSRP1, ZNF202, KLHL14, HYLS1, PUS3, DDX25

Low copy number (772):
AGPAT5, LOC157273, CTSE, SPANXN3, VWA8, ZNF711, UBE2DNL, SATL1, POF1B, VSNL1, SH3PXD2A, CHM, HDX, ALLC, ABCA13, CCDC88A, APOOL, KLHL4, ERI3, PCCA, PPP1CB, CTNNA3, LINC00977, C12orf75, APPL2,
NOPCHAP1, ASAP1-IT1, ASCL1, PAH, LINC00485, RPS6KA6, FMR1-AS1, FMR1, SYCP3, DRAM1, GNPTAB, PSORS1C3, WASHC3, ASAP1-IT2, HCFC2, GSDMC, C12orf42, NFYB, NT5DC3, MIR3922, FMR1NB, WASHC4, SLC41A2, SPIC, ARL1,
NUP37, MIR5194, GLT8D2, TDG, HSP90B1, UQCC6, MIR3652, SLITRK4, ALDH1L2, IGF1, ADAM6, PMCH, SLC17A8, SLC7A1, PARPBP, METAP2, HAL, ELK3, MYBPC1, UTP20, UBE2NL, SCYL2, DEPDC4, MIR3685, MIR331,
C1orf94, GAS2L3, FAM226B, FAM226A, NAP1L6P, NAP1L2, PABPC1L2B, PABPC1L2A, LTA4H, USP44, CCDC38, MAP7D3, FHL1, ADGRG4, HTATSF1, CD40LG, BRS3, ARHGEF6, MIR934, AMDHD1, CHPT1, CDK17, SPANXB1, SPATA31C1, KIF4B,
CEP83-DT, MIR5700, MRPL22, SLC9A7P1, MIR1251, MIR135A2, MIR509-3, MIR510, MIR509-2, MIR509-1, MIR507, MIR508, MIR514B, MIR891B, MIR891A, MIR506, MIR888, MIR890, MIR548I4, SLITRK2, MIR4303, BLTP3B, CHIC1, MAP2K4P1, TSIX,
CDX4, XIST, PHKA1, ACTR6, LINC00892, MMGT1, SLC9A6, LINC00632, SOX3, CDR1, SPANXC, LDOC1, MAGEC2, KNCN, MKNK1-AS1, NSUN4, FAAH, UQCRH, TSPAN1, LRRC41, POMGNT1, LURAP1, SPANXN4, LOC643770, TMPO-AS1,
MIR892A, MIR892B, SNORA53, NEURL1B, UPRT, RLIM, FTX, MIR545, MIR374A, MIR421, MIR374C, ZCCHC13, MIR374B, PBDC1, MIR1827, GOLGA2P5, SNRPF, NTN4, CT45A6, MAGEC3, MKNK1, TEX38, ATPAF1, EFCAB14-AS1, MOB3C,
CYRIB, PLCB4, RAD54L, TTC41P, DMBX1, STAB2, CYP4B1, CYP4Z2P, CYP4A11, TAL1, PDZK1IP1, CYP4Z1, FOXD2, FOXE3, FOXD2-AS1, CMPK1, NR2C1, NDUFA12, MIR492, KRT19P2, INTS6L, ZNF449, SMIM10L2A, TMPO, MIR514A2,
MIR514A3, SLC25A3, ARHGEF4, APAF1, JPX, SLC16A2, LINC00891, LOC100132741, MAGEE2, TTC3P1, MIR384, MAGEE1, SAGE1, VGLL1, IKBIP, EPYC, CCER1, LUM, KERA, SPANXN2, EFCAB14, CYP4A22, LINC00853, PLEKHG7, CLLU1,
CLLU1-AS1, VEZT, CEP83, SNORD61, ETDB, NEBL, SPANXN1, PGAM4, COX7B, TAF9B, PGK1, MAGT1, CYSLTR1, FGF16, NEXMIF, INGX, TAF1, OGT, RPS4X, CITED1, ZDHHC9, SRD5A1P1, MIR505, CXorf66, MIR320D2,
MAGEC1, FGF13, SLC6A15, TSPAN19, ALX1, LINC00615, DCN, MIR4699, MIR618, BBS10, MYF5, MYF6, MIR617, GPR101, RBMX, TEC, SMIM10L2B, CT55, ZNF75D, RAB33A, NEDD1, MKRN9P, NTS, RASSF9, SOCS2,
SOCS2-AS1, MRPL42, RPS26P11, GCNA, CXCR3, PIN4, ERCC6L, UTP14A, SASH3, XPNPEP2, SPANXD, TENT5D, FGF13-AS1, MIR504, SPATA31J1, OR5A1, OR5A2, OSBPL8, ZIC3, SMIM10, RTL8C, RTL8A, RTL8B, PLAC1, LINC00629,
MIR450A1, MIR503HG, MIR450A2, MIR542, MIR424, MIR503, MIR450B, PHF6, CCDC160, GPC4, MIR18B, MIR106A, MIR92A2, MIR363, MIR20B, MIR19B2, TFDP3, USP26, OR13H1, AIFM1, ENOX2, ZNF280C, GPR119, SLC25A14, RBMX2,
DSCAM, ANO4, LTC4S, MIR1229, MGAT4B, MAML1, CANX, NUDT4, ATP7A, RTL3, TBC1D9B, MAPK9, ASAP1, ABCB7, ARR3, GDPD2, PDZD11, RAB41, KIF4A, ZDHHC15, DLG3, GJB1, NONO, HDAC8, ITGB1BP2,
ZMYM3, FLJ44635, BCORL1, APLN, TMTC3, CEP290, ZC3H11D, RLIG1, LOC728084, LOC729737, SH3BGRL, GALNT4, POC1B-GALNT4, BTG1, ANAPC1, SCGB3A1, LRRIQ1, MIR1252, RUFY1, NAP1L1, PHLDA1, CCDC59, CSRP2, ZDHHC17, LIN7A,
MIR548M, PABIR2, PABIR3, MOSPD1, HPRT1, HS6ST2-AS1, IGSF1, ARHGAP36, MIR514A1, DRD1, SFXN1, SQSTM1, MRNIP, UBE2N, MIR340, LPAR4, P2RY10, MIR4328, DUSP6, AWAT1, P2RY4, MIR4634, SLC7A3, CXorf65, FOXO4,
SNX12, IL2RG, KITLG, SLC5A8, MCF2, IGBP1, LINC00226, ATP2B1, GPRIN1, RNF44, CDHR2, FAAHP1, MIR4281, SNCB, LOC100507387, CNOT6, OR2Y1, HNRNPH1, POU3F4, FAM30A, PIK3R3, FLT4, RMND5B, NHP2, CBY3,
GMCL2, N4BP3, BRWD3, FAM153CP, PROP1, CYP4X1, ACSS3, DBN1, PFN3, PRR7, F12, PDLIM7, DDX41, B4GALT7, FAM193B, DOK3, TMED9, ATP2B1-AS1, E2F7, STK26, RAP2C, ELF4, SMARCA1, ATRX, RNF130,
TEX11, RTL5, MSX2, MED12, NLGN3, CT45A5, RNPS1, MLST8, SNORD60, PGP, MIR4717, MIR3180-5, RAB26, MIR3677, BRICD5, E4F1, MIR4516, DNASE1L2, MIR940, ECI1, KIAA1191, ARL10, NOP16, HIGD2A, F9,
HMGN5, LOC652276, FLJ42627, POC1B, FAF2, CLTB, OTOGL, LINC00847, HEIH, PPP1R12A, MGAT1, CYLC1, FGD6, STIL, PRR7-AS1, GRK6, TMCC3, SLC34A1, ZNF354C, ZNF879, GLCCI1, ZNF454, MBNL3, GPC3, DACH2,
PTPRQ, FGFR4, CPLX2, LOC643339, ZFP62, ERVK13-1, SYNGR3, ZNF598, NPW, RNF151, SNORA10, SNORA78, SNORA64, RPS2, SNHG9, GPR174, ITM2A, ABCA3, MIR1225, PKD1, CASKIN1, TRAF7, KCTD5, RPL3L, NDUFB10,
MSRB1, METTL25, SIMC1, MIR3178, CCNF, AMDHD2, CEMP1, TEDC2, NTN3, TBC1D24, ATP6V0C, ABCA17P, PDPK1, LINC01619, EEA1, EIF4E1B, BTNL9, MXD3, PRELID1, RAB24, NTHL1, NHERF2, LOC202181, MIR4638, RGS14,
LMAN2, DNAJA3, LINC01599, VCPKMT, ARF6, NEMF, KLHDC2, UIMC1, FAF1, HK3, TMEM26, NR1H4, CDKN2C, LOC643201, GFPT2, ZNF346, TSC2, EFNB1, NALF2, GFER, AACSP1, YIPF6, SRRM2-AS1, PRSS27, MEIOB,
FAHD1, HS3ST6, FLJ16171, ATP11C, RTKN2, TSPAN17, KLHDC1, POLE2, OR2V1, HNRNPAB, PHYKPL, TRIM41, TBL3, NOXO1, CLK4, ZNF354A, VASN, HMOX2, SEPTIN12, SMIM22, DNAAF8, ZNF500, NMRAL1, LINC01588, ZNF354B,
ZFP2, TBX22, UBN1, FRMD7, MIR676, MIR3177, STARD8, PJA1, TMX1, LINC00640, AR, PRSS21, ZG16B, PRSS41, PRSS22, PRSS30P, SRRM2, ELOB, PRSS33, FLYWCH2, LINC00254, HAGH, L2HGDH, SOS2, HERC4,
SIRT1, DNAJC12, DLG5-AS1, OR2V2, GRM6, SUPV3L1, SRGN, VPS26A, NUBP2, SPSB3, IGFALS, CABCOCO1, FERMT2, HNRNPH3, PBLD, ATOH7, COMTD1, VDAC2, SAMD8, MRLN, C16orf89, NAGPA, NAGPA-AS1, TRIM7, RPS24,
POLR3A, CDK1, ADAMTS2, C16orf96, CDIP1, CORO7, NUDT16L1, ROGDI, ANKS3, PAM16, GLIS2, AWAT2, HS6ST2, TRIM52, JPT2, HCFC1R1, TNFRSF12A, CLDN9, MMP25, CLDN6, BICDL2, THOC6, LOC100128770, NAV3, GREP1,
PKMYT1, FLYWCH1, KREMEN2, PAQR4, DMAC2L, CDKL1, TACR2, NEUROG3, FAM241B, DDX21, KIFBP, HK1, ABHD12B, CCAR1, SNORD98, PTGER2, PTGDR, TXNDC16, GNPNAT1, DNA2, DUSP13B, SLC25A16, ZSCAN10, EEF2KMT, ALG1,
LINC00856, SEC14L5, LINC01553, TBL1XR1, CORO7-PAM16, MGRN1, UBALD1, LOC100507501, TFAP4, FIRRE, RASGEF1C, MYOZ1, OIT3, MRPS16, DNAJC9, PLA2G12B, OTUD6A, RTRAF, MAP4K5, MIR4676, IL32, P4HA1, NUDT13, ECD, FAM149B1,
FRMD6-AS1, UNC5A, TYSND1, MACROH2A2, SAR1A, AIFM2, PLAU, C10orf55, PYGL, EME2, NME3, MRPS34, TET1, TRIM9, ERO1A, DUSP29, ZNF503-AS1, PLAC9, NID2, TMEM254, PPIF, RHOBTB1, DDX50, FAM90A1, DNAJC9-AS1,
SYNPO2L, MSS51, USP54, MYPN, MIR5580, BMP4, CCDC154, UQCC4, UNKL, TSR3, GNPTG, BAIAP3, ATL1, DNAJB12, DDIT4, MBL1P, GARIN6, AGAP5, NDST2, ZSWIM8-AS1, NPFFR1, GNG2

Gene set: OCIMY7
cell line derived from haematopoietic and lymphoid tissue (Cancer Cell Line Encyclopedia)
